Disease: Stickler syndrome 1
Species: Danio rerio
Database: Alliance of Genome Resources disease annotations
Description: A Stickler syndrome that has material basis in heterozygous mutation in the COL2A1 gene on chromosome 12q13.
Identifier: DOID:0080676
Synonyms: AOM; hereditary arthro-ophthalmo-dystrophy; hereditary arthro-ophthalmopathy; hereditary progressive arthroophthalmopathy; Oculoskeletal dysplasia 1; Stickler dysplasia
Parent terms: is a autosomal dominant disease; is a Stickler syndrome
Evidence codes: IEA electronic annotation

Associated genes (2):
- col2a1a (collagen, type II, alpha 1a): implicated via orthology, IEA based on COL2A1 (Hsa)
- col2a1b (collagen, type II, alpha 1b): implicated via orthology, IEA based on COL2A1 (Hsa)
